Organism: Homo sapiens
Source: ChEA3 tissue library, endocrine glands
Content: genes co-expressed with the factor in samples of this tissue

Co-expressed genes (300):
PTPRC, DOCK2, P2RY10, IL10RA, ITGA4, GPR174, WDFY4, CCR7, CSF2RB, CYTIP, ZNF831, IL16, ARHGAP30, UBASH3A, PTGDR, CCR2, LCP1, ITGB2, SIT1, PIK3AP1, AC013264.1, AOAH, GAPT, TNFSF8, RP11-402J7.2,
ZAP70, IGHJ3P, ARHGAP45, S1PR4, ITGAL, GIMAP6, NAPSB, PRKCB, KLRB1, CORO1A, CIITA, DOCK10, LRRC18, NCKAP1L, NLRC5, HCLS1, LCK, RPL32P1, TRAJ3, DTHD1, ADCY7, CR2, TIGIT, CD3D, KRT17P8,
MPEG1, CTB-133G6.1, GBP5, TRBC1, GVINP1, FCGR2C, CD79B, SAMSN1, ATP2A3, CARD11, SH2D1A, MS4A1, TRAF3IP3, RASSF2, TOMM20P2, HCK, IRF4, AKNA, BIRC3, APOL3, CXCR6, PIK3CG, IL2RG, RASAL3, FGL2,
FCMR, RP11-34E5.4, SH3TC1, TRAJ18, INPP5D, HSF5, TNFRSF1B, CD3E, JCHAIN, IGKV1-12, NUP210, CYBB, TRAJ22, SASH3, CD37, PZP, TRAJ6, TRAJ12, TAGAP, EVL, ASS1P1, TMC8, FCRL3, SMAP2, NPAP1P4,
IGHM, CD2, FCRL5, E2F3P1, CERKL, CTLA4, DOCK8, HLA-DOB, IGKV3-20, STAP1, TRAJ7, CD5, WIPF1, RP11-1094M14.8, JAML, CLEC2D, LCP2, GIMAP8, TRBJ1-5, TRAJ26, TLR1, CD19, TRAJ10, BTN3A1, HLA-DOA,
TRAJ38, EVI2B, UBD, TRAJ11, TRBC2, CSF1R, NOTCH1, CLEC10A, HLA-DRA, LTB, IGKV1D-39, CELF2, MYCBP2, TLR8, HLA-E, TRAJ19, TRAJ33, IGHV4-39, PLCB2, TRAJ20, TRAJ17, SLAMF8, TFEC, RP11-686D22.10, OAS2,
IL2RB, FAM30B, FCRL6, ICOS, TRGC1, CP, IGHV4-59, ADAMDEC1, SAMHD1, IRAG2, TRAJ32, C1S, TRAJ28, TRAJ31, HLA-DPB1, TBC1D10C, IGHV3-30, P2RY8, CFP, JAK2, SFMBT2, RP11-452D12.1, IGKV3-11, MNDA, GZMK,
TRAC, FGD3, VWF, KIF21B, CENPUP2, TRAV19, CARMIL2, ADAM28, CCL19, TRAJ13, SVEP1, HLA-DPA1, PRKCH, IGHV3-23, RASSF5, IGHV3-74, IGKV4-1, TRAV8-6, IGHV3-33, TRAJ1, FBLN2, IGKJ5, IGHV3-21, HLA-DQA1, ARHGAP15,
CD163L1, ACKR1, ANKRD30BL, CR1, INPP4A, TRAJ14, BCL11B, TRANK1, TRAJ24, NCF1B, OTULINL, CD93, IL7R, HLA-F, GRAP, CTSS, TRBV19, CD86, DEF6, IGHJ5, GOLGA5P1, PRRX1, ANKRD36BP2, IGHV1-3, PPP1R16B,
IRF8, IGKV1-5, OR2I1, FPR3, IGKC, PTPRCAP, TRAV8-2, IGSF10, MYO1F, CD8A, FCRL4, TRAJ27, IGHG4, ADGRG5, GPRIN3, CFH, TRAJ4, CXorf65, ITGB7, IGHV2-26, CD96, TRBJ1-6, BTG1P1, IGHV3-48, ICAM3,
DCHS1, IGHV1-69-2, FCRL1, TRAJ39, IGKV6-21, FLT3, IGHD, TCF4, CTSK, ATM, TRAJ16, IGHV3-11, IGKV2-28, PDCD1, FNBP1, IGHV3-7, IGHV3-66, MEGF6, FYB1, SEMA4D, ITPKB, BTN3A3, MARCO, GIMAP1-GIMAP5, ITGAM,
PECAM1, IGHV2-5, IGHV3-53, IGHJ4, COL6A3, IGLV3-1, SLC9A9, PREX1, FAM30C, BTLA, IGKV1-6, F13A1, TRBJ1-3, C1R, DNAH1, SLCO2B1, CH17-224D4.1, APOL6, TRAJ23, TRAJ29, PDGFRB, TRGV9, SULF2, RP11-444B24.2, GZMA

Transcription factor: IKZF1 (IKAROS family zinc finger 1)
